Organism: Macaca mulatta
Source: Gene Ontology annotations
Aspect: biological process
Evidence codes: IEA electronic annotation

Genes annotated directly (1):
- AURKB (aurora kinase B): involved in, IEA

GO term: positive regulation of lateral attachment of mitotic spindle microtubules to kinetochore
Any process that activates or increases the frequency, rate or extent of lateral attachment of mitotic spindle microtubules to kinetochore.
Identifier: GO:1905116
Synonyms: up regulation of lateral attachment of mitotic spindle microtubules to kinetochore; up-regulation of lateral attachment of mitotic spindle microtubules to kinetochore; upregulation of lateral attachment of mitotic spindle microtubules to kinetochore
Parent terms: is a positive regulation of attachment of mitotic spindle microtubules to kinetochore; is a regulation of lateral attachment of mitotic spindle microtubules to kinetochore
Regulates: positively regulates lateral attachment of mitotic spindle microtubules to kinetochore
